SOS2
Homo sapiens, miEAA, NPInter mature

microRNAs (39):
hsa-miR-1-3p, hsa-miR-1227-3p, hsa-miR-1256, hsa-miR-126-3p, hsa-miR-1276, hsa-miR-148a-3p, hsa-miR-148b-3p, hsa-miR-152-3p, hsa-miR-155-3p, hsa-miR-15a-3p, hsa-miR-15b-3p, hsa-miR-16-1-3p, hsa-miR-1825, hsa-miR-183-3p, hsa-miR-1909-3p, hsa-miR-195-3p, hsa-miR-214-3p, hsa-miR-24-1-5p, hsa-miR-24-2-5p, hsa-miR-335-3p, hsa-miR-33b-3p, hsa-miR-371a-3p, hsa-miR-424-3p, hsa-miR-4291, hsa-miR-4304,
hsa-miR-4311, hsa-miR-497-3p, hsa-miR-511-5p, hsa-miR-515-3p, hsa-miR-519e-3p, hsa-miR-545-3p, hsa-miR-579-3p, hsa-miR-583, hsa-miR-600, hsa-miR-641, hsa-miR-656-3p, hsa-miR-664a-3p, hsa-miR-6838-5p, hsa-miR-761
